microRNA set: Medulloepithelioma
Species: Homo sapiens
Database: miEAA, HMDD precursor

microRNAs (2):
- hsa-mir-211
- hsa-mir-509-1
